Relations of Homo sapiens MROH5 in MSigDB transcription factor motif sets, through Pathway Commons

MROH5 has its expression controlled by ATF1; ESR1; ESRRA.